# collagen type I trimer

Organism: Bos taurus
Source: Gene Ontology annotations
Aspect: cellular component
Evidence codes: IBA biological aspect of ancestor; IEA electronic annotation

A collagen trimer containing alpha(I) chains. The most common form of type I collagen is a heterotrimer containing two alpha1(I) chains and one alpha2(I) chain; homotrimers containing three alpha1(I) chains are also found. Type I collagen triple helices associate to form banded fibrils.

Genes annotated directly (2):
- COL1A1 (collagen type I alpha 1 chain): part of, IBA; IEA
- COL1A2 (collagen type I alpha 2 chain): part of, IBA

Identifier: GO:0005584
Parent terms: is a fibrillar collagen trimer
